GO term: anterior visceral endoderm cell migration
Species: Bos taurus
Database: Gene Ontology annotations
Description: The orderly movement of an anterior visceral endoderm cell from one site to another.
Identifier: GO:1905070
Parent terms: is a cell migration
Aspect: biological process
Evidence codes: IEA electronic annotation

Genes annotated directly (1):
- PRICKLE1 (prickle planar cell polarity protein 1): involved in, IEA
